# GO0005938 cell cortex

Organism: Rattus norvegicus
Source: miEAA, miRWalk GO mature

microRNAs (9):
rno-miR-1-3p, rno-miR-132-3p, rno-miR-133a-3p, rno-miR-133b-3p, rno-miR-23a-3p, rno-miR-290, rno-miR-30c-5p, rno-miR-34a-5p, rno-miR-494-3p
